positive regulation of dendritic cell chemotaxis
Sus scrofa, Gene Ontology annotations

Any process that activates or increases the frequency, rate or extent of dendritic cell chemotaxis.

Identifier: GO:2000510
Parent terms: is a positive regulation of leukocyte chemotaxis; is a positive regulation of mononuclear cell migration; is a regulation of dendritic cell chemotaxis
Regulates: positively regulates dendritic cell chemotaxis
Aspect: biological process
Evidence codes: IBA biological aspect of ancestor; IEA electronic annotation

Genes annotated directly (4):
- CALR (calreticulin): involved in, IEA
- CCR6 (C-C motif chemokine receptor 6): involved in, IBA
- GAS6 (growth arrest specific 6): involved in, IEA
- IL12A (interleukin 12A): involved in, IEA
